Organism: Homo sapiens
Source: Harmonizome dataset GO Cellular Component Annotations 2015
Set type: cellular component

Genes (232):
CLN3 TMEM150C CALCRL RAB7B CTNS RUBCN RNF19B SRGN GJA1 HRG MANBA SMPD1 NAPSA PRSS16 MARCHF1 VMA22 LRBA DNASE2B GGH CTSZ LRP2 ASS1 SFTPD NEU4 RAB12
CTSF LAPTM5 ZNRF1 PEBP4 ARSB LAMTOR4 SFTPB RAB27A PAX2 AZU1 ADRB2 CXCR2 IFI30 VPS4B CTSS TPP1 ARSG RRAGB RRAGA LYN NPC1 HYAL2 SNCA IL4I1 NEU1
DPP7 USP6 CTSB MTOR RAB9A ANXA1 GALC RPTOR TLR7 RRAGC BCL10 LAMTOR5 AKR1B10 NCF2 ABCA5 VPS11 PRDX6 RAB14 LAMP2 ELAPOR1 NAAA LDLR HLA-DRA CTSO SPACA3
TIAL1 ANK3 VPS18 MAN2B1 USP13 MRGPRX2 RAMP2 VAMP4 SIAE BTK APOE ARSD PRF1 ACP5 CXCR4 UNC93B1 STXBP2 RAB7A OLFM4 TMEM9 CTSH MARCHF8 CHIT1 FNBP1 SNX16
LAT GABARAP C9orf72 TLR9 CLN5 MLC1 AP5S1 AGA FUCA1 CTBS SNAP23 TMEM59 CD164 ABCB9 MPO ITM2C TRIP10 HCK ADA LAMP1 CAT LGMN LRRK2 AP5M1 ATP13A2
ANKRD27 DNASE2 STX7 VPS36 USP4 NBR1 PIK3CG CHGA TMEM97 RAMP3 TNFAIP3 TMEM192 NAGLU DRAM2 KIT CHMP2B PLA2G3 CTSC RNASE2 RNF152 SLC11A1 FYCO1 GIMAP5 TOM1L1 ANXA11
PON2 GOT1 RFFL CHID1 ACP2 SYT7 PPT1 ACE KCNE1 SLC38A9 AP3M1 PLBD1 GLA NPPA CPQ PLA2G15 KCNE2 PSAPL1 S100A13 PRCP STS CD34 HPSE HYAL1 RNASET2
LIPA STX3 PCSK9 HYAL3 WDR48 CTSL CRHBP MYO5A ARSA PIK3CD LAMTOR1 HAP1 CTSD GLMP VPS16 UVRAG NCF4 PCYOX1 DRAM1 PPT2 NAGA GAA KCNQ1 YWHAZ ADORA3
MARCHF3 CTSA ABCA2 SRC ADAM8 SQSTM1 DOC2A UNC13D VPS33B RASGRP1 TYR RILP MILR1 LAT2 TMEM150B FUCA2 HLA-DOB USE1 PLEKHF1 RAB9B NPC2 CPLX2 FGFR3 USP5 EPDR1
RRAGD TMEM150A NCF1 HPS1 HPS4 VMA21 AQP2

Gene set: lytic vacuole
A vacuole that is maintained at an acidic pH and which contains degradative enzymes, including a wide variety of acid hydrolases. (Gene Ontology, GO_0000323)
Link: http://amigo.geneontology.org/amigo/term/GO:0000323
